GO term: calcium channel regulator activity
Species: Xenopus tropicalis
Database: Gene Ontology annotations
Description: Modulates the activity of a calcium channel.
Identifier: GO:0005246
Parent terms: is a ion channel regulator activity
Child terms with annotated genes: calcium channel inhibitor activity (3)
Aspect: molecular function
Evidence codes: IBA biological aspect of ancestor; IEA electronic annotation

Genes annotated directly (1):
- rrad (Ras-related associated with diabetes): enables, IEA

Genes annotated directly: enables, IEA; IBA (4):
gem, LOC101730384, stim1, stim2

Genes annotated directly: enables, IBA (10):
cabp1 cabp2 cabp4 cacng1 cacng6 rem1 rem2 stac stac2 stimate

Further genes annotated to more specific terms (3):
LOC101730999, mcub, slc30a1
